Organism: Mus musculus
Source: NCI-Nature Pathway Interaction Database, Enrichment Map gene sets
Note: members projected from human orthologs

Genes (82):
Akt1, Arr3, Arrb2, Bad, Bcar1, Blk, Cd247, Cd3d, Cd3e, Cd3g, Cd4, Cfl1, Crk, Csk, Cxcl12, Cxcr4, Dnm1, Fgr, Foxo1, Fyn, Gna13, Gnai1, Gnai2, Gnai3, Gnao1,
Gnaz, Gnb1, Gng2, Grk2, Grk6, H2-Eb1, Hck, Hgs, Inpp5d, Itch, Jak2, Lck, Limk1, Lyn, Mapkap1, Mlst8, Mmp9, Mtor, Pag1, Pak1, Pdpk1, Pik3ca, Pik3cb, Pik3cg, Pik3r1,
Pik3r6, Plcb1, Plcb2, Plcb3, Prkcz, Ptk2, Ptk2b, Ptpn11, Ptpn6, Ptprc, Pxn, Rac1, Rack1, Ralb, Rap1b, Rgs1, Rhoa, Rhob, Rhoc, Rictor, Src, Ssh1, Stat1, Stat2, Stat3,
Stat5a, Stat5b, Ubqln1, Vav1, Vps4a, Vps4b, Yes1

Pathway: CXCR4-mediated signaling events
